Organism: Bos taurus
Source: Gene Ontology annotations
Aspect: biological process
Evidence codes: IEA electronic annotation

Genes annotated directly (1):
- ACE (angiotensin I converting enzyme): involved in, IEA

GO term: cell proliferation in bone marrow
The multiplication or reproduction of cells, resulting in the expansion of a cell population in the bone marrow.
Identifier: GO:0071838
Synonyms: bone marrow cell proliferation
Parent terms: is a cell population proliferation
